Disease: Hirschsprung's disease
Species: Xenopus tropicalis
Database: Alliance of Genome Resources disease annotations
Description: A megacolon that is characterized by a blockage of the large intestine due to improper muscle movement in the bowel.
Identifier: DOID:10487
Synonyms: aganglionic megacolon; colonic aganglionosis; congenital intestinal aganglionosis; congenital megacolon; Hirschsprung disease; Hirschsprungs disease
Parent terms: is a megacolon; is a Digestive System Abnormalities
Child terms with annotated genes: Goldberg-Shprintzen syndrome (1); Mowat-Wilson syndrome (1); PCWH syndrome (2); Waardenburg Syndrome Type 4 (3)
Evidence codes: IEA electronic annotation

Associated genes (25):
- ache (acetylcholinesterase (Cartwright blood group)): marker via orthology, IEA based on ACHE (Hsa)
- aebp2 (AE binding protein 2): implicated via orthology, IEA based on Aebp2 (Mmu)
- cd14 (CD14 molecule): marker via orthology, IEA based on Cd14 (Rno)
- edn3 (endothelin-3): implicated via orthology, IEA based on EDN3 (Hsa), Edn3 (Mmu); IEA based on EDN3 (Hsa)
- ednrb (endothelin receptor type B): implicated via orthology, IEA based on EDNRB (Hsa), Ednrb (Mmu), Ednrb (Rno); IEA based on Ednrb (Rno); IEA based on EDNRB (Hsa)
- erbb2 (erb-b2 receptor tyrosine kinase 2): implicated via orthology, IEA based on Erbb2 (Mmu)
- gdnf (glial cell derived neurotrophic factor): implicated via orthology, IEA based on Gdnf (Mmu); IEA based on GDNF (Hsa)
- gfra1 (GDNF family receptor alpha 1): implicated via orthology, IEA based on Gfra1 (Mmu)
- gstm1 (glutathione S-transferase mu 1): implicated via orthology, IEA based on GSTM1 (Hsa)
- gstt1 (glutathione S-transferase theta 1): implicated via orthology, IEA based on GSTT1 (Hsa)
- hdac8 (histone deacetylase 8): marker via orthology, IEA based on HDAC8 (Hsa)
- ihh (indian hedgehog): implicated via orthology, IEA based on Ihh (Mmu)
- itgb1 (integrin subunit beta 1): implicated via orthology, IEA based on Itgb1 (Mmu)
- kit (KIT proto-oncogene receptor tyrosine kinase): marker via orthology, IEA based on KIT (Hsa)
- med24 (mediator complex subunit 24): implicated via orthology, IEA based on med24 (Dre)
- ngfr (nerve growth factor receptor): marker via orthology, IEA based on NGFR (Hsa)
- nrtn (neurturin): implicated via orthology, IEA based on NRTN (Hsa)
- ntrk1 (neurotrophic receptor tyrosine kinase 1): marker via orthology, IEA based on NTRK1 (Hsa)
- ret (ret proto-oncogene): implicated via orthology, IEA based on RET (Hsa), Ret (Dme), Ret (Mmu)
- shh (sonic hedgehog): implicated via orthology, IEA based on SHH (Hsa)
- slc2a1 (solute carrier family 2 (facilitated glucose transporter), member 1): marker via orthology, IEA based on SLC2A1 (Hsa)
- sox10 (SRY-box 10): implicated via orthology, IEA based on SOX10 (Hsa), sox10 (Dre)
- stx1a (syntaxin 1A): implicated via orthology, IEA based on STX1A (Hsa)
- wnt8b (Wnt family member 8B): implicated via orthology, IEA based on WNT8B (Hsa)
- zeb2 (zinc finger E-box binding homeobox 2): implicated via orthology, IEA based on ZEB2 (Hsa)

Further genes annotated to more specific terms (2):
kifbp, mpz
